Relations of Homo sapiens SHISA9 in curated interaction databases, through Pathway Commons

SHISA9 interacts with HNRNPL (BioGRID) [PMID 28611215]; SPTAN1 (IntAct/BioGRID) [PMID 30021884].